GO term: tubulin N-terminal-methionine acetyltransferase activity
Species: Homo sapiens
Database: Gene Ontology annotations
Description: Catalysis of the reaction: acetyl-CoA + N-terminal L-methionyl-[tubulin] = CoA + H+ + N-terminal N(alpha)-acetyl-L-methionyl-[tubulin]. The N-terminus of both alpha- and beta-tubulin are acetylated.
Identifier: GO:0120519
Synonyms: tubulin N-terminal N-acetyltransferase activity
Parent terms: is a protein-N-terminal amino-acid acetyltransferase activity
Aspect: molecular function
Evidence codes: EXP inferred from experiment; IBA biological aspect of ancestor; IEA electronic annotation

Genes annotated directly (1):
- NAT9 (N-acetyltransferase 9): enables, EXP PMID:33479178; IEA; IBA
